Relations of Homo sapiens DCTN1 in MSigDB transcription factor motif sets, through Pathway Commons

DCTN1 has its expression controlled by ATF2; ATF3; ATF4; CREB1; CRX; ESRRA; FOXA1; HNF4A; IL10; ITGAL; JUN; LMO2; MIF; NKX2-1; NR2F2; ONECUT1; PAX4; PITX2; PPARA; REPIN1; RREB1; SMAD4; SPZ1; SREBF1; TCF3.
DCTN1 has its expression controlled by TFCP2; TGIF1; ZEB1; ZIC1.